# ZNF391 (zinc finger protein 391)

Organism: Homo sapiens
Source: ChEA3 tissue library, brain
Content: genes co-expressed with the factor in samples of this tissue

Co-expressed genes (300):
TRAV13-2, RP11-111A24.1, RP11-111A24.2, TACC1P1, MST1P2, PGAM4P2, RP11-502M1.1, RPS20P5, ACTN3, ASB9, SDHCP4, SIDT1, B3GNT2, RPL7P58, CTB-47B8.5, TTN, KCNB1, DLGAP2, HECW1, ERC2, ZNF441, UNC80, FAM153A, FMN1, PPIAP23,
CCDC144A, KALRN, NFAT5, KIAA1328, R3HDM1, PCLO, FAM228B, CIT, C4orf50, CACNA2D3, GRIK2, GXYLT1P3, SAMD12, AC006461.2, CACNA1C, CCDC144BP, AGBL4, RP1-258N20.3, SULT1B1, FAM153B, MTUS2, CTD-2566J3.2, AP000769.1, HOOK1, UBE3A,
BLOC1S6, SLC22A24, FOCAD, LRFN5, SLC4A10, NEDD4, DENND3, RYR2, MAGI2, KCNIP4, ZNF189, RP11-330C7.4, RPAP2, SZT2, MLIP, MIA3, INPP4B, ATP9B, DMD, CSMD1, TMEM132B, ADAM32, LPIN1, FLRT2, SCN8A,
SMG1, PLEKHA5, ZBBX, MDGA2, KCNMA1, RP11-536C10.3, COL24A1, DMAC1P1, ATXN3, NOPCHAP1, CNTN3, PCDH11X, RP1-302G2.5, SYNE1, TAF4B, USP17L11, CDKL5, RP11-556G22.1, ABCA9, TMEM45A, LRRC7, RP11-10G15.4, STXBP5L, NRG3, RP11-308D16.1,
CSMD3, KDM4C, RP4-682E18.1, CACNA1E, ODF2L, SLC9C2, CDH18, ZNF638, HECW2, FAM241A, ZNF483, TBC1D8B, NTRK3, HIVEP2, ERICH3, HACE1, MCF2L2, RP5-926E3.1, STEAP2, GRM5, BICDL1, KPNA5, MIPOL1, NPAS2, KCNS2,
MDN1, OTOGL, RP11-216M21.1, CHD5, SYN3, HERC1, ZNF502, CNTN5, SMG1P1, KCNH1, KCTD16, MRTFB, RANP5, SLC8A1, DGKA, DPY19L2P1, ANKRD18CP, GOLGA8B, ZDHHC11B, CACNA1B, KSR2, ABCA5, FSIP2, GCC2, KCNV1,
AC026369.1, HYDIN2, DZIP3, YLPM1, XAF1, CCPG1, RP11-746P2.3, CACNB4, HRK, CFLAR, AL596220.1, ZMYM2, FRK, BDP1, IQCJ, CD24P4, ADAMTSL3, CTB-127M13.1, AJAP1, GOLGA8A, SNX18P4, PPFIA2, SGIP1, GPR61, USP17L24,
USP17L25, USP17L26, VPS13D, CYB5R4, CDH9, GRIA2, GRM7, GRIN2B, RASGRF2, ILF2P1, JAKMIP1, RPS6KA5, LRP1B, RP11-797H7.1, GRIPAP1, PLCB1, IMPDH1P11, RIMBP2, HSPD1P16, ITSN2, HSPA8P4, UNC79, SHISA9, EPB41L2, OPRM1,
RP1-130L23.1, KRTAP5-1, TRAC, MYCBP2, RP11-47I22.4, TPT1P7, CCDC91, SLC24A4, UHRF2P1, FRRS1L, RP11-219H23.1, MYO7A, TRANK1, USP17L2, RP11-281J9.1, DOCK3, RGPD8, VPS13C, PIK3R1, SLC22A8, SOD2, PDE4DIP, USP32P1, NAV3, RAD50,
NEGR1, MED12L, NBEA, CTNNA2, ARHGAP26, RP11-287J9.1, RP13-36G14.3, JAKMIP3, UBAP1L, CFAP54, KIF3A, NEK10, MAS1, TSPYL2, CYP46A1, AKAP11, CTD-2146O16.1, RIMS2, SMG1P3, PALS2, SORCS3, NPIPB5, NRXN1, ETV3L, WDR17,
KYNU, TRIM54, WDPCP, FBXW7, ADCY2, TRHDE, DOP1A, RGPD6, FMR1, CCDC125, AP000438.4, KCNH5, PPFIBP1, ANKRD30BL, FAM135B, OR2A7, SCAI, FRY, AL023806.1, MYO9A, ACOT11, CCDC149, ANKRD36BP2, ARHGAP20, ADGRB3,
RP1-15D7.1, GABRA4, UBR3, SNX18P8, INTU, SCN2A, GOLGB1, GPS2P2, ANKRD30B, ANK3, ANKRD36, CNTNAP3B, CLIP1, GRIN2A, FBXO15, TARBP1, RP6-60B16.1, PDZD2, DGKI, REPS2, TMEM212, AHI1, CACNG8, IFT172, HACD4
